Organism: Gallus gallus
Source: Gene Ontology annotations
Aspect: molecular function
Evidence codes: IBA biological aspect of ancestor; IEA electronic annotation

Genes annotated directly (4):
- SNRPB2 (small nuclear ribonucleoprotein polypeptide B2): enables, IBA
- SNRPC (small nuclear ribonucleoprotein polypeptide C): enables, IEA
- GEMIN5 (gem nuclear organelle associated protein 5): enables, IEA
- COIL (coilin): enables, IBA

GO term: U1 snRNA binding
Binding to a U1 small nuclear RNA (U1 snRNA).
Identifier: GO:0030619
Parent terms: is a snRNA binding
